Gene set: TRIMETREXATE
Species: Homo sapiens
Database: Harmonizome dataset DGIdb Drug Targets 2026
Link: https://dgidb.org/results?searchType=drug&searchTerms=TRIMETREXATE
Set type: drug
Association: protein-drug associations by data aggregation and curation
Measurement: association by data aggregation

Genes (9):
PDF DHFR MEN1 KMT2A BLM ABCB1 MAPT VDR EHMT2
